KANSL2
Homo sapiens, miEAA, miRTarBase mature

microRNAs (3):
hsa-miR-124-3p, hsa-miR-34a-5p, hsa-miR-92a-3p
